# Ackr3

Organism: Mus musculus
Source: miEAA, miRTarBase mature

microRNAs (2):
- mmu-miR-101a-3p
- mmu-miR-3471
